Organism: Homo sapiens
Source: Enrichr library PhenGenI Association 2021
Set type: genes mapped to variants associated with a trait
Resource: https://www.ncbi.nlm.nih.gov/gap/phegeni

Genes (34):
ARHGAP18, ATP8A2, C10orf143, CDH7, CTNNA3, DAB2IP, DELEC1, DLGAP1-AS5, FAM110A, FLRT2, GALC, GOT2P1, IRX1, ISCA1P6, LINC00305, LINC00474, LINC01020, LINC01247, MIR4297, MIR548AP, MIR7515, NYAP2, OPCML, PPIAP14, PRR23E,
RNA5SP400, RPL22P7, RPSAP20, SLC13A1, SLC52A3, SPHKAP, TPRA1, TRPC7, VAC14

Gene list: Docetaxel
